# chemical compound accumulation: decreased (biofilm glycerol)

Organism: Candida albicans SC5314
Source: Candida Genome Database phenotype annotations

Genes whose perturbation gives this phenotype (1):
- RHR2 (glycerol-1-phosphatase): null, homozygous diploid, classical genetics, Spider medium, 48 hr, mutant had a aprox. 50% reduction in biofilm glycerol accumulation compared to the wild type PMID:23572557

Parent terms: is a chemical compound accumulation: decreased
